GO term: regulation of Rho protein signal transduction
Species: Gallus gallus
Database: Gene Ontology annotations
Description: Any process that modulates the frequency, rate or extent of Rho protein signal transduction.
Identifier: GO:0035023
Parent terms: is a regulation of small GTPase mediated signal transduction
Regulates: regulates Rho protein signal transduction
Child terms with annotated genes: regulation of Cdc42 protein signal transduction (6); negative regulation of Rho protein signal transduction (13); positive regulation of Rho protein signal transduction (18)
Aspect: biological process
Evidence codes: IBA biological aspect of ancestor; IEA electronic annotation

Genes annotated directly (2):
- BCR (BCR activator of RhoGEF and GTPase): involved in, IBA; IEA
- EPS8L2 (EPS8 like 2): involved in, IBA; IEA

Genes annotated directly: involved in, IBA (11):
- A0A8V0XRS1
- DOCK7 (dedicator of cytokinesis 7)
- DOCK8 (dedicator of cytokinesis 8)
- STARD8 (StAR related lipid transfer domain containing 8)
- ABR (ABR activator of RhoGEF and GTPase)
- ARHGEF28 (Rho guanine nucleotide exchange factor 28)
- LOC107050775 (epidermal growth factor receptor kinase substrate 8-like protein 3)
- DLC1 (DLC1 Rho GTPase activating protein)
- DOCK9 (dedicator of cytokinesis 9)
- STARD13 (StAR related lipid transfer domain containing 13)
- DOCK11 (dedicator of cytokinesis 11)

Genes annotated directly: involved in, IEA (11):
- ARHGAP20 (Rho GTPase activating protein 20)
- ARHGAP20B (Rho GTPase activating protein 20B)
- ARHGDIA (Rho GDP dissociation inhibitor alpha)
- ARHGDIB (Rho GDP dissociation inhibitor beta)
- CDC42SE1 (CDC42 small effector 1)
- CDC42SE2 (CDC42 small effector 2)
- KANK1 (KN motif and ankyrin repeat domains 1)
- LOC100859848 (CDC42 small effector protein 2-C-like)
- MYO9B (myosin IXB)
- OPHN1 (oligophrenin 1)
- TAGAP (T-cell activation RhoGTPase activating protein)

Further genes annotated to more specific terms (34):
FERMT2 ABRA ARHGEF10 RTN4R GPR55 NET1 ARHGEF16 FLCN ARHGEF3 FXR1 ADGRG1 MYOC CCDC125 LOC101749378 BCL6 SEMA4D ARHGEF45 AKAP13 TAX1BP3 ABCA1 LOC107051449 CHORDC1 TEK RIPOR2 KCTD10
A0A3Q2TXK2 ERBB2 TNFAIP1 SCAI CUL3 NRP1 ABL1 ROBO1 APOA1
